# normal cell population growth at high pH

Organism: Schizosaccharomyces pombe
Source: PomBase single-locus phenotype annotations

A cell population growth phenotype in which vegetative cells grow normally (i.e. indistinguishably from wild type) at a pH higher than that of standard S. pombe growth medium (abut 5.8).

Genes whose perturbation gives this phenotype (3):
- ade6 (phosphoribosylaminoimidazole carboxylase Ade6): ade6-706 (unknown, Not assayed or wild type, cell growth assay) PMID:8625425
- mac1 (protein Mac1): mac1delta (deletion, cell growth assay) PMID:12206652
- nhe1 (plasma membrane/prospore membrane sodium ion/proton antiporter Nhe1/Sod2): nhe1delta (deletion, cell growth assay) PMID:9197411

Identifier: FYPO:0001988
Synonyms: normal vegetative cell population growth at high pH
Parent terms: is a normal vegetative cell population growth
